# negative regulation of osteoclast proliferation (GO:0090291)

Organism: Homo sapiens
Source: miEAA, GO Annotations indirect mature

microRNAs (84):
- hsa-let-7a-3p
- hsa-let-7a-5p
- hsa-let-7b-3p
- hsa-let-7e-5p
- hsa-let-7f-1-3p
- hsa-miR-100-3p
- hsa-miR-124-3p
- hsa-miR-125a-5p
- hsa-miR-125b-5p
- hsa-miR-130a-5p
- hsa-miR-141-5p
- hsa-miR-18a-5p
- hsa-miR-19a-3p
- hsa-miR-19a-5p
- hsa-miR-19b-3p
- hsa-miR-203a-3p
- hsa-miR-21-5p
- hsa-miR-2278
- hsa-miR-23a-3p
- hsa-miR-23b-3p
- hsa-miR-23c
- hsa-miR-24-3p
- hsa-miR-26b-5p
- hsa-miR-27a-5p
- hsa-miR-29a-3p
- hsa-miR-29b-3p
- hsa-miR-300
- hsa-miR-3185
- hsa-miR-335-3p
- hsa-miR-3616-5p
- hsa-miR-3658
- hsa-miR-3679-3p
- hsa-miR-3688-3p
- hsa-miR-374a-5p
- hsa-miR-381-3p
- hsa-miR-412-3p
- hsa-miR-4635
- hsa-miR-4659a-3p
- hsa-miR-4659b-3p
- hsa-miR-4666a-3p
- hsa-miR-4667-3p
- hsa-miR-4670-3p
- hsa-miR-4709-3p
- hsa-miR-4729
- hsa-miR-4777-5p
- hsa-miR-4778-3p
- hsa-miR-505-3p
- hsa-miR-5093
- hsa-miR-511-3p
- hsa-miR-518d-5p
- hsa-miR-518e-5p
- hsa-miR-518f-5p
- hsa-miR-519a-5p
- hsa-miR-519b-5p
- hsa-miR-519c-5p
- hsa-miR-520c-5p
- hsa-miR-520g-5p
- hsa-miR-522-5p
- hsa-miR-523-5p
- hsa-miR-526a-5p
- hsa-miR-548ae-3p
- hsa-miR-548ah-3p
- hsa-miR-548aj-3p
- hsa-miR-548am-3p
- hsa-miR-548aq-3p
- hsa-miR-548j-3p
- hsa-miR-548x-3p
- hsa-miR-5582-3p
- hsa-miR-5692a
- hsa-miR-5700
- hsa-miR-573
- hsa-miR-580-5p
- hsa-miR-586
- hsa-miR-603
- hsa-miR-6507-5p
- hsa-miR-6740-5p
- hsa-miR-6754-3p
- hsa-miR-6795-3p
- hsa-miR-6826-3p
- hsa-miR-6837-3p
- hsa-miR-6875-3p
- hsa-miR-6887-3p
- hsa-miR-8485
- hsa-miR-98-3p
